Organism: Aspergillus nidulans FGSC A4
Source: Gene Ontology annotations
Aspect: molecular function
Evidence codes: IBA biological aspect of ancestor; IEA electronic annotation

Genes annotated directly (1):
- ANIA_00951 (tRNase Z): enables, IBA; IEA

GO term: 3'-tRNA processing endoribonuclease activity
Catalysis of the endonucleolytic cleavage of RNA, removing extra 3' nucleotides from tRNA precursor, generating 3' termini of tRNAs. A 3'-hydroxy group is left at the tRNA terminus and a 5'-phosphoryl group is left at the trailer molecule.
Identifier: GO:0042781
Synonyms: 3' tRNA processing endoribonuclease activity; 3' tRNase activity; tRNA 3' endonuclease activity
Parent terms: is a tRNA-specific ribonuclease activity; is a RNA endonuclease activity producing 5'-phosphomonoesters, hydrolytic mechanism
